tRNA (guanine(26)-N2)-dimethyltransferase activity
Homo sapiens, Gene Ontology annotations

Catalysis of the reaction:guanosine(26) in tRNA + 2 S-adenosyl-L-methionine = 2 H+ + N(2)-dimethylguanosine(26) in tRNA + 2 S-adenosyl-L-homocysteine.

Identifier: GO:0160104
Synonyms: tRNA (guanine(26)-N(2))-dimethyltransferase activity; tRNA (guanosine(26)-N(2))-dimethyltransferase activity; tRNA (m(2)2G26)dimethyltransferase
Parent terms: is a N-methyltransferase activity; is a tRNA (guanine) methyltransferase activity
Aspect: molecular function
Evidence codes: EXP inferred from experiment; IBA biological aspect of ancestor; IDA direct assay; IEA electronic annotation; IMP mutant phenotype

Genes annotated directly (1):
- TRMT1 (tRNA methyltransferase 1): enables, EXP PMID:10982862; IDA PMID:28784718; IMP PMID:31898845; IDA PMID:37204604; 3 more
